Organism: Homo sapiens
Source: Probes & Drugs

Targets (9):
- ALDH1A1 (aldehyde dehydrogenase 1 family member A1): biochemical pActivity 4.72
- GAA (alpha glucosidase): biochemical pActivity 4.55
- HPGD (15-hydroxyprostaglandin dehydrogenase): biochemical pActivity 4.8
- HTT (huntingtin): biochemical pActivity 5.0
- KDM4E (lysine demethylase 4E): biochemical pActivity 4.55
- LMNA (lamin A/C): biochemical pActivity 4.9
- MAPT (microtubule associated protein tau): biochemical pActivity 4.7
- RORC (RAR related orphan receptor C): biochemical pActivity 4.93
- TDP1 (tyrosyl-DNA phosphodiesterase 1): biochemical pActivity 4.2

Compound: iFSP1
